Organism: Mus musculus
Source: Mouse Genome Informatics, Mammalian Phenotype annotations of single-gene genotypes

Genes whose perturbation gives this phenotype (8):
- Trp53 (transformation related protein 53): Trp53<tm2Xu>/Trp53<tm2Xu> PMID:16757976; Trp53<tm3Wahl>/Trp53<tm3Wahl> PMID:16616333
- Msh2 (mutS homolog 2): Msh2<tm1Wed>/Msh2<tm1Wed> PMID:14744764
- Cacfd1 (calcium channel flower domain containing 1): Cacfd1<tm1.1Geno>/Cacfd1<tm1.1Geno> PMID:22362363
- Mgat5 (mannoside acetylglucosaminyltransferase 5): Mgat5<tm1Jwd>/Mgat5<tm1Jwd> PMID:10700233
- Mirc14: Mirc14<tm1.2Czc>/Mirc14<tm1.2Czc> PMID:22916024
- Prf1 (perforin 1 (pore forming protein)): Prf1<tm1Sdz>/Prf1<tm1Sdz> PMID:12093877
- Trem1 (triggering receptor expressed on myeloid cells 1): Trem1<tm1.1Ahoru>/Trem1<tm1.1Ahoru> PMID:22719066
- Ifng (interferon gamma): Ifng<tm1Ts>/Ifng<tm1Ts> PMID:12093877

Phenotype: increased tumor latency
later onset of tumor occurrence than expected
Identifier: MP:0009828
Synonyms: delayed tumor appearance; delayed tumour appearance; increased tumour latency
Parent terms: is a abnormal tumor latency
